Organism: Mus musculus
Source: Gene Ontology annotations
Aspect: biological process
Evidence codes: IEA electronic annotation; ISO sequence orthology; ISS sequence or structural similarity

Genes annotated directly (2):
- Wnt11 (WNT family member 11): involved in, ISS; IEA; ISO
- Bccip (BRCA2 and CDKN1A interacting protein): involved in, IEA; ISO

Further genes annotated to more specific terms (9):
Ascl1, Pax4, Wnt4, Insm1, Arx, Fgf8, Rfx6, Bmp2, Fgf2

GO term: neuroendocrine cell differentiation
The process in which a relatively unspecialized cell acquires specialized structural and/or functional features of a neuroendocrine cell. A neuroendocrine cell is a cell that receives input form a neuron which controls the secretion of an endocrine substance.
Identifier: GO:0061101
Parent terms: is a neuron differentiation; is a neuroepithelial cell differentiation
Child terms with annotated genes: thyroid-stimulating hormone-secreting cell differentiation (4); lung neuroendocrine cell differentiation (1); stomach neuroendocrine cell differentiation (1); carotid body glomus cell differentiation (1); adrenal chromaffin cell differentiation (2); intestinal enterochromaffin enteroendocrine cell differentiation (1); intestinal type G enteroendocrine cell differentiation (1); intestinal type D enteroendocrine cell differentiation (2)
